Set: TG(20:2n6/o-18:0/22:6(4Z,7Z,10Z,13Z,16Z,19Z))
Species: Homo sapiens
Database: Harmonizome dataset HMDB Metabolites of Enzymes
Link: http://www.hmdb.ca/metabolites/HMDB53652
Set type: metabolite
Association: protein-metabolite associations by manual literature curation
Measurement: association by literature curation

Genes (34):
- APOA1 (apolipoprotein A1)
- APOA4 (apolipoprotein A4)
- APOA5 (apolipoprotein A5)
- APOB (apolipoprotein B)
- APOC3 (apolipoprotein C3)
- APOE (apolipoprotein E)
- CD36 (CD36 molecule (CD36 blood group))
- CEL (carboxyl ester lipase)
- CES1 (carboxylesterase 1)
- CETP (cholesteryl ester transfer protein)
- CPT1A (carnitine palmitoyltransferase 1A)
- CPT1B (carnitine palmitoyltransferase 1B)
- CPT2 (carnitine palmitoyltransferase 2)
- DGAT1 (diacylglycerol O-acyltransferase 1)
- DGAT2 (diacylglycerol O-acyltransferase 2)
- LIPA (lipase A, lysosomal acid type)
- LIPC (lipase C, hepatic type)
- LIPE (lipase E, hormone sensitive type)
- LIPF (lipase F, gastric type)
- LIPG (lipase G, endothelial type)
- LPL (lipoprotein lipase)
- MGLL (monoglyceride lipase)
- MOGAT1 (monoacylglycerol O-acyltransferase 1)
- MOGAT2 (monoacylglycerol O-acyltransferase 2)
- MOGAT3 (monoacylglycerol O-acyltransferase 3)
- MTTP (microsomal triglyceride transfer protein)
- P4HB (prolyl 4-hydroxylase subunit beta)
- PLB1 (phospholipase B1)
- PNLIP (pancreatic lipase)
- PNLIPRP1 (pancreatic lipase related protein 1)
- PNLIPRP2 (pancreatic lipase related protein 2 (gene/pseudogene))
- PNPLA3 (patatin like domain 3, 1-acylglycerol-3-phosphate O-acyltransferase)
- PNPLA4 (patatin like domain 4, phospholipase and triacylglycerol lipase)
- SLC27A1 (solute carrier family 27 member 1)
